GO term: protein-phosphatidylethanolamide deconjugating activity
Species: Canis lupus familiaris
Database: Gene Ontology annotations
Description: Catalysis of the reaction: [protein]-C-terminal L-amino acid-glycyl-phosphatidylethanolamide + H2O = [protein]-C-terminal L-amino acid-glycine + a 1,2-diacyl-sn-glycero-3-phosphoethanolamine. An example of this reaction is the removal of ATG8 from membranes to which it is covalently linked to a phosphatidylethanolamid via its terminal glycine residue.
Identifier: GO:0019786
Synonyms: Atg8-specific protease activity
Parent terms: is a hydrolase activity; is a catalytic activity, acting on a protein
Aspect: molecular function
Evidence codes: IBA biological aspect of ancestor; IEA electronic annotation

Genes annotated directly (4):
- ATG4A (autophagy related 4A cysteine peptidase): enables, IEA; IBA
- ATG4C (autophagy related 4C cysteine peptidase): enables, IEA
- ATG4B (autophagy related 4B cysteine peptidase): enables, IEA; IBA
- ATG4D (autophagy related 4D cysteine peptidase): enables, IEA; IBA
